Ascorbate degradation
Rattus norvegicus, PANTHER Pathway, Enrichment Map gene sets

Identifier: P02729
Note: members projected from human orthologs

Genes (1):
Rpe
